Disease: primary ciliary dyskinesia 41
Species: Homo sapiens
Database: Rat Genome Database disease ontology annotations
Description: A primary ciliary dyskinesia characterized by hyperkinetic ciliary beat patterns, defects in ciliary orientation, chronic sinusitis, otitis media, and bronchiectasis that has material basis in homozygous or compound heterozygous mutation in the GAS2L2 gene on chromosome 17q12.
Identifier: DOID:0111858
Synonyms: CILD41; GAS2L2-RELATED CONDITION
Parent terms: is a autosomal recessive disease; is a primary ciliary dyskinesia
Evidence codes: IAGP association of genotype and phenotype; ISS sequence or structural similarity

Genes annotated directly (1):
- GAS2L2 (growth arrest specific 2 like 2): IAGP from ClinVar; IAGP from OMIM; IAGP from ClinVar PMID:25741868; 1 more
